negative regulation of selenocysteine incorporation
Mus musculus, Gene Ontology annotations

Any process that stops, prevents or reduces the frequency, rate or extent of selenocysteine incorporation.

Identifier: GO:1904570
Synonyms: down regulation of selenocysteine incorporation; down-regulation of selenocysteine incorporation; downregulation of selenocysteine incorporation
Parent terms: is a negative regulation of translational elongation; is a regulation of selenocysteine incorporation
Regulates: negatively regulates selenocysteine incorporation
Aspect: biological process
Evidence codes: ISO sequence orthology

Genes annotated directly (3):
- Eif4a3 (eukaryotic translation initiation factor 4A3): involved in, ISO
- Eif4a3l2 (eukaryotic translation initiation factor 4A3 like 2): involved in, ISO
- Eif4a3l1 (eukaryotic translation initiation factor 4A3 like 1): involved in, ISO
